Organism: Homo sapiens
Source: Harmonizome dataset HMDB Metabolites of Enzymes
Set type: metabolite
Association: protein-metabolite associations by manual literature curation
Measurement: association by literature curation

Genes (108):
AGK, AKAP13, ARAF, ARHGAP29, ARHGAP45, ARHGEF2, ARHGEF28, AWAT1, AWAT2, BRAF, CDC42BPA, CDC42BPB, CDC42BPG, CDIPT, CDS1, CDS2, CEL, CHPT1, CIT, DAGLA, DAGLB, DEF8, DGAT1, DGAT2, DGAT2L6,
DGKA, DGKB, DGKD, DGKE, DGKG, DGKH, DGKI, DGKK, DGKQ, GAL3ST1, GMIP, KSR1, KSR2, LIPC, LIPE, LIPF, LIPG, LPL, MOGAT1, MOGAT2, MOGAT3, MYO9B, PCYT1A, PGS1, PITPNM1,
PLCB1, PLCB2, PLCB3, PLCB4, PLCD1, PLCD3, PLCD4, PLCE1, PLCG1, PLCG2, PLCH1, PLCH2, PLCZ1, PLEKHM1, PLEKHM3, PLPP1, PLPP2, PLPP3, PNLIP, PNLIPRP1, PNLIPRP2, PNLIPRP3, PNPLA2, PNPLA3, PNPLA4,
PRKCA, PRKCB, PRKCD, PRKCE, PRKCG, PRKCH, PRKCI, PRKCQ, PRKCZ, PRKD1, PRKD2, PRKD3, RAF1, RAPGEF2, RASGRP1, RASGRP2, RASGRP4, RASSF1, ROCK1, ROCK2, SGMS1, SGMS2, SLC27A1, STAC3, TNS2,
TRPC3, TRPC6, TRPC7, UNC13A, UNC13B, UNC13C, VAV2, VAV3

Gene set: DG(22:2n6/0:0/22:6n3)
Link: http://www.hmdb.ca/metabolites/HMDB56350
